Disease: Zeitz-Han retinal dystrophy
Species: Homo sapiens
Database: Alliance of Genome Resources disease annotations
Description: A retinal degeneration that is characterized by a variable retinal phenotypes, predominantly described as rod-cone dystrophy with some patients clinically diagnosed as having retinitis pigmentosa, but also including cases of cone-rod and cone dystrophy and that has material basis in homozygous or compound heterozygous mutation in the ubiquitin-associated protein (UBAP1L) gene on chromosome 15q22.
Identifier: DOID:0081462
Synonyms: RETINAL DYSTROPHY, ZEITZ-HAN TYPE
Parent terms: is a retinal degeneration
Evidence codes: IAGP association of genotype and phenotype

Associated genes (1):
- UBAP1L (ubiquitin associated protein 1 like): implicated, IAGP
